Organism: Mus musculus
Source: CellMarker 2.0
Tissue: Fat pad
Condition: normal

Marker genes (1):
- Adipoq (adiponectin, C1Q and collagen domain containing): experiment (PMID 35356864)

Cell type: Differentiating mesenchymal stem cell, Fat pad
Papers: Parent-of-origin effects propagate through networks to shape metabolic traits. eLife 2022 (PMID 35356864)
